Organism: Rattus norvegicus
Source: Gene Ontology annotations
Aspect: molecular function
Evidence codes: IBA biological aspect of ancestor; IDA direct assay; ISO sequence orthology

Genes annotated directly (5):
- Sirt1 (sirtuin 1): enables, IDA PMID:19356683; ISO
- Sirt2 (sirtuin 2): enables, IBA; ISO
- Sirt3 (sirtuin 3): enables, IBA
- Sirt5 (sirtuin 5): enables, IBA
- Sirt6 (sirtuin 6): enables, ISO

Shown not to apply (1):
- Sirt2 : enables, ISO

Further genes annotated to more specific terms (1):
- Sirt7 (sirtuin 7)

GO term: histone deacetylase activity, NAD-dependent
Catalysis of the reaction: N(6)-acetyl-L-lysyl-[histone] + NAD+ + H2O = L-lysyl-[protein] + 2''-O-acetyl-ADP-D-ribose + nicotinamide. This reaction transfers an acetyl group from a histone to NAD, producing nicotinamide.
Identifier: GO:0017136
Synonyms: NAD-dependent histone deacetylase activity; NAD-dependent histone lysine deacetylase activity
Parent terms: is a histone deacetylase activity; is a NAD-dependent protein lysine deacetylase activity
Child terms with annotated genes: histone H3K14 deacetylase activity, NAD-dependent (2); histone H3K9 deacetylase activity, NAD-dependent (2); histone H4K16 deacetylase activity, NAD-dependent (2); histone H3K18 deacetylase activity, NAD-dependent (2); histone H3K56 deacetylase activity, NAD-dependent (1)
